Synthesis of PI
Rattus norvegicus, Reactome, Enrichment Map gene sets

Identifier: R-RNO-1483226.1
Note: members projected from human orthologs

Genes (5):
- Pitpnm2 (phosphatidylinositol transfer protein, membrane-associated 2)
- Pitpnm1 (phosphatidylinositol transfer protein, membrane-associated 1)
- Cds1 (CDP-diacylglycerol synthase 1)
- Pitpnm3 (PITPNM family member 3)
- Cdipt (CDP-diacylglycerol--inositol 3-phosphatidyltransferase)
